Structure: larval abdominal sensillum
Species: Drosophila melanogaster
Database: Alliance of Genome Resources curated wild-type expression
Description: Any sensillum (FBbt:00007152) that is part of some larval abdomen (FBbt:00001746).
Identifier: FBbt:00002782
Parent terms: is a larval sensillum; part of larval abdomen
Child terms with annotated genes: abdominal ventral campaniform sensillum vc5 (3); embryonic/larval abdominal 8 sensillum (1)

Genes expressed here (2):
- sNPF-R (short neuropeptide F receptor): (embryonic stage 17, RNA in situ) PMID:12887405; (embryonic stage 16, RNA in situ) PMID:12887405
- TrpA1 (Transient receptor potential cation channel A1): (third instar larval stage, in situ reporter) PMID:27705783

Further genes annotated to more specific terms (3):
- Ama (Amalgam)
- Rh5 (Rhodopsin 5)
- Rh6 (Rhodopsin 6)
